# GOBP_REGULATION_OF_ACTIVIN_RECEPTOR_SIGNALING_PATHWAY

Organism: Homo sapiens
Source: MSigDB 2026.2.Hs, GO biological process

regulation of activin receptor signaling pathway

Members (24):
LEMD3, INHA, ACVR2B, ACVR1B, FST, FKBP1A, SKI, IGSF1, FSTL3, SMAD7, SMAD6, DACT2, SHH, CSNK2B, SMURF1, INHBA, NOMO3, MAGI2, NOMO1, CER1, ACVR1, ACVR2A, NCLN, DAND5

Exact source: GO:0032925
